# VDR (vitamin D receptor)

Organism: Homo sapiens
Source: ChEA3 tissue library, osteoblast
Content: genes co-expressed with the factor in samples of this tissue

Co-expressed genes (299):
VAC14, APOL1, GSAP, GAS6, GBA1, COL10A1, MTRNR2L4, DUXAP8, TIMM8AP1, CCN6, TNFSF18, IL16, CLCN7, FLVCR2, ILDR2, MCOLN3, CD74, ENPP5, ARHGAP27, AMDHD2, EGFLAM, IRX3, KCNS1, GGCX, DPP4,
AL589743.1, MROH1, STARD5, ZNF365, SPATA20, SPP1, CTSK, DDO, DUXAP9, ITPR3, GAS7, TTC8, IBSP, GLMP, NAGPA, RBM22P3, ANKRD30BP1, HEXB, SNX18P26, HLA-DRB1, ABCC3, CPSF4, NBEAP3, DNM1P33, DCDC2,
C3orf80, LCNL1, MILR1, SH3TC1, CYP4F35P, CTNS, CTD-2287O16.1, ARHGEF3, RHOT1P1, FRMD7, P2RX6, NINJ2, PLEKHM1, TBC1D2, RP11-757O6.6, TMEM150A, HLA-DRB5, SLC49A3, PLA2G5, FRG1GP, ANKRD20A5P, SLC25A37, FLCN, FERD3L, ACCS,
HLA-DPA1, HOXC9, DRAM1, RP11-496I2.5, NF1P4, TMEM63B, THTPA, TMEM255B, CPNE7, HLA-DRA, BACE2, ROS1, FRMD5, CHST13, RP11-34P13.15, KCNK15, SYT12, BCL2L1, CALCOCO1, HRK, SERPINE2, HPS1, ANKRD30B, LA16C-60H5.7, SCPEP1,
NLRC5, ECHDC2, KAAG1, MYL5, AP5Z1, KLHL3, MTRNR2L2, FAM157A, FCHSD1, CHAD, IQSEC2, KCP, HLA-DRB7, PDK2, SLC18B1, GBA1LP, DYNLT4, NAGLU, MRNIP, ACAD8, EME2, RPS23P8, XAF1, MXRA5Y, UPP1,
FAM91A3P, AC136352.3, HLX, ETV1, SMYD3, KATNIP, RFNG, LOXL4, RENBP, INA, NFASC, PARP10, FAM231D, SVIL, RHBDF1, HOXC8, TNFRSF14, IL34, CLBA1, HLA-DRB8, MAST3, GTF2IP20, ARHGEF5, ZFYVE27, CD63,
FTCDNL1, MED15P6, RP11-366M4.15, OGFOD2, FHOD3, ARMC9, LGALS3BP, HECTD3, ACP7, CH507-42P11.8, PTPRE, RP11-803A13.1, FAP, HLA-DMA, RPL36AP6, SCRN2, MST1R, GM2A, RUFY1, NADSYN1, WASH2P, WDR81, RP11-34P13.16, RP11-206L10.2, EGR2,
TANGO2, SLC14A1, RP1-241P17.4, SUMO2P1, PSEN2, DPP7, PNKP, LRRC37A13P, NDST2, GLB1L, PTTG1IP, SHROOM1, PFKM, GLB1L2, HFE, SLC31A2, ZSCAN18, AP000347.2, BEST1, LLNLF-173C4.1, DNAI3, MMP11, TRPV2, CDK20, PLK3,
CCDC154, SLC27A1, RP11-536C10.19, HEPH, FADS3, SLC22A15, TRIM54, C3orf18, DNHD1, SPAG17, SPRR2D, STAT2, OOEP, RP11-927P21.4, FAM111A, MMP15, PNPLA3, RP11-309L24.4, TAMALIN, SKIC2, AC114755.4, PPP1R37, AMZ1, MAMDC4, CRYBG1,
MYO1D, TRIM25, ACAD10, CIMAP3, CXADRP2, COL15A1, DNASE2, AC009060.2, SAMD4B, RP1-200G19.1, IDUA, ZFYVE28, NLRP1, ENOSF1, VEGFB, VARS2, FLYWCH1, TTC21A, MED15P1, RP11-371A22.1, CTLA4, USP32P3, MICALL2, RP11-494K3.2, CCDC142,
RNLS, IFI30, UBA7, DPH1, TMEM234, OSBPL3, PTGDS, AP1G2, ICAM2, SPTBN5, RP11-411B10.5, AZIN2, ALPK1, STAT1, GALNS, RECQL5, AC008592.3, CCDC9B, ALOX12, RAB36, HHIPL1, NF1P6, VIT, FBF1, CD80,
LYNX1, DHX58, FTH1P10, PRCD, TMEM140, GJB2, TPP1, RP11-96J15.2, SIRT7, EDEM2, SLC48A1, SIL1, ACSF2, DYRK1B, RFX8, CRYM, MXRA5, HSPE1P10, HLA-DPB1, STK11IP, AC255093.2, AOX1, PABPC1L, BCO2
